HIVEP3 (HIVEP zinc finger 3)
Homo sapiens, ChEA3 tissue library, pancreas

Content: genes co-expressed with the factor in samples of this tissue

Co-expressed genes (300):
TIGIT R3HDM1 OAZ3 CRLF3 APOBEC3D MTRNR2L8 TET2 PHC3 MBD5 TUBGCP4 MTPAP ZSWIM1 TCEANC2 TNRC6B FAR2 NPAT APOBEC3G RP1L1 MAS1 GANC USF3 RNF125 NFAT5 RP11-274B21.1 EFCAB5
AFF3 ZNF490 KIAA0586 ABHD18 MTRNR2L12 GSDMA FAM9C CNOT4 METTL8 HELZ OFCC1 KMT2E FBXL20 ANKRD36BP2 ZNF652 LY9 ZBTB25 HNRNPA3P11 NYAP2 IL21R POU2F1 ALMS1 RFTN2 TCEANC SLC24A1
MEIOC GSG1 ESR2 RP11-353N4.5 STARD8 ATP1A4 AGBL4 CCR4 RP11-449H3.3 ZC3H6 GDAP2 LYPD5 FAM124A ATXN3 ZC3H8 SSH2 ZNF674 SCIMP RP11-386I23.1 ATXN2 HNRNPA1P6 WHAMMP3 NUBPL HERC2P5 ZNF774
IGSF6 ATXN7 PBOV1 ITK AAK1 MLLT10 GRM7 GOLGA6L7 ELK4 APOBEC3F TESPA1 PIAS2 PFN1P2 LAX1 HYKK POU5F1B LIX1L AEBP2 KLHL6 CIMIP5 EYS GSTT4 NEK5 PLCD4 CLEC7A
CARINH KLRK1 RP11-497H16.7 HRG GPALPP1 SEC14L3 PPHLN1 STAG2 PARP11 USP49 ZNF585A POC1B AP1M1 HNRNPA1P45 SPATA1 AKAP5 BCLAF3 CACNA1A NSUN4 HERC2P8 XPNPEP3 LETM2 CA5B SHE INO80D
MOBP EFCAB11 MRPS17P1 NOL9 SCML4 ZNF225 RASGRP4 TTLL5 APOBEC3C STAC2 ATXN7L1 AC073333.1 ANKRD44 CPNE8 KMT2C IFT38 LRCH3 REL SYNE3 MYO9A DNAJC2 DENND4A CFAP251 AC016549.1 MEFV
ZNF462 PHACTR1 IKZF3 AP4S1 ASH1L AMD1P4 RYR3 AC007040.11 LILRA2 ETF1P2 VPS53 ARHGAP42P4 HDAC4 RANBP17 GPR18 RP11-551L14.4 ANKUB1 NAV3 MTRNR2L7 NKAP SLC1A6 SIGLEC14 SCLY AP000662.9 NPIPB6
ADAT2 ZNF891 RLIMP1 SIGLEC10 RP11-504P24.3 MDM4 TRIM38 SUZ12P1 PHF11 ZEB1 DCLRE1C PSPN ORC4 PCDHGA8 ZNF442 ZC3H12D CNTRL MTND5P2 SLC36A2 BRWD3 ZNF382 ZNF782 PRPS1P2 ZNF101 MTRNR2L6
GLB1L3 GFOD1 CCDC91 SCN11A CRPPA HNRNPMP1 ABRAXAS1 AFG2A SYT15 RP11-226E21.4 OCLM SLC25A45 FCAR PCDHB1 TFAP4 CCDC180 MEGF11 FAM241A SEPTIN7P2 DAO TRIM72 DNAJB7 CR1 AGO3 SPATA17
GNRHR2 ZNF280C MPV17L KLHL33 ZDHHC14 FBXO24 RNFT2 SCN2B SLC24A5 DNAH10 RP11-153I24.5 FCRL3 PDZD7 TPM4P1 CRACR2A MASP2 RP11-332O19.2 TARM1 RBM28 SRSF4 NCBP3 MIDEAS OLA1P1 FBXO48 MTRNR2L10
TPTE2P2 ACTG1P9 ACSM2B PCDHGB8P AL590762.6 TLR7 RP11-343H5.4 SH3BP5 NPAP1 SLC5A5 C4orf36 LEAP2 ZNF394 RAD51C OPHN1 PRDM2 SDCCAG8 RP11-82O19.2 NEUROD2 TSEN2 KMO EBLN2 ZSCAN22 MTATP6P11 NLRC3
RP11-1023L17.1 CBR3 PCBD2 RP11-484L7.2 TRNT1 HMGB3P7 NPM1P30 TLR10 PTCHD1 CYP1A2 ANGEL2 BICD1 RP11-927P21.12 AKNAD1 PATL2 RSKR NFATC3 WHAMMP2 RP11-289A15.1 CFAP144P1 SIAH3 HLA-DQA1 CIMAP1A MMS22L MTND5P14
